GOBP_REGULATION_OF_REGULATED_SECRETORY_PATHWAY
Homo sapiens, MSigDB 2026.2.Hs, GO biological process

regulation of regulated secretory pathway

Exact source: GO:1903305

Members (115):
ADGRE2 ADORA3 ADRA2A AP1G1 BAIAP3 CACNA1B CACNB4 CALM3 CASK CBARP CCR2 CD160 CD177 CD300A CD84 CDK5 CEACAM1 CSPG5 DOC2A DOC2B DTNBP1 DVL1 F2RL1 FBXL20 FBXO45
FCGR2B FERRY3 FES FGR FMR1 GAB2 GATA1 GATA2 GNAI2 GPR151 GPX5 HLA-F HYAL3 ITGAM ITGB2 KCNB1 KLRC2 LAMP1 LGALS9 LRRK2 LYN MICAL1 NCKAP1L NLGN1 NPY
P2RX1 P2RY1 PDPK1 PLA2G3 PPFIA2 PPP3CA PREPL PRKCB PRKCG RAB15 RAB27A RAB3A RAB3D RAB3GAP1 RAB5A RAC2 RAP1A RAP1B RAP1BL REST RIMS1 RIMS2 RIMS3 RIMS4 RPH3A
RPH3AL SCAMP5 SEPTIN5 SLC4A8 SNAPIN SNX4 SPHK2 SPI1 STX1A STX4 STXBP1 STXBP2 STXBP3 SV2B SV2C SYK SYN1 SYT1 SYT10 SYT11 SYT12 SYT13 SYT15 SYT17 SYT2
SYT3 SYT4 SYT5 SYT6 SYT7 SYT8 SYT9 TAC1 TRPV6 UNC13D VAMP7 VAMP8 VPS18 WNT7A ZP3
